# practolol

Organism: Homo sapiens
Source: DSigDB
Evidence: PubChem bioassay activity

Targets (1):
- ABCB1 (ATP binding cassette subfamily B member 1)
